Organism: Homo sapiens
Source: Gene Ontology annotations
Aspect: biological process
Evidence codes: IBA biological aspect of ancestor; IDA direct assay; IEA electronic annotation; TAS traceable author statement

Genes annotated directly (11):
- REV3L (REV3 like, DNA directed polymerase zeta catalytic subunit): involved in, IDA PMID:24449906; IBA
- POLK (DNA polymerase kappa): involved in, IDA PMID:28297716; IBA
- PRIMPOL (primase and DNA directed polymerase): involved in, IDA PMID:24682820; IDA PMID:25746449; IDA PMID:28534480; IEA
- REV1 (REV1 DNA directed polymerase): involved in, TAS PMID:11485998; TAS; IEA; IBA
- POLD3 (DNA polymerase delta 3, accessory subunit): involved in, IDA PMID:24449906
- MAD2L2 (mitotic arrest deficient 2 like 2): involved in, IDA PMID:24449906
- POLH (DNA polymerase eta): involved in, IBA
- POLE2 (DNA polymerase epsilon 2, accessory subunit): involved in, IBA
- POLI (DNA polymerase iota): involved in, TAS
- POLD2 (DNA polymerase delta 2, accessory subunit): involved in, IDA PMID:24449906
- POLQ (DNA polymerase theta): involved in, IDA PMID:30655289

Complexes and other annotated entities (1):
- DNA polymerase zeta complex: involved in, IDA PMID:24449906

GO term: error-prone translesion synthesis
The conversion of DNA-damage induced single-stranded gaps into large molecular weight DNA after replication by using a specialized DNA polymerase or replication complex to insert a defined nucleotide across the lesion. This process does not remove the replication-blocking lesions and causes an increase in the endogenous mutation level. For example, in E. coli, a low fidelity DNA polymerase, pol V, copies lesions that block replication fork progress. This produces mutations specifically targeted to DNA template damage sites, but it can also produce mutations at undamaged sites.
Identifier: GO:0042276
Synonyms: mutagenic PRR
Parent terms: is a translesion synthesis
